Set: PMC10605254__F6
Species: Homo sapiens
Database: Harmonizome dataset PFOCR Pathway Figure Associations 2024
Description: PDLIMs and MAPK and NFKB signaling pathway (Pathway Figure Optical Character Recognition, )
Study: PMC10605254
Link: https://pfocr.wikipathways.org/figures/PMC10605254__F6.html
Set type: pathway
Association: protein-pathway associations extracted from figures in published literature
Measurement: association by literature curation

Genes (9):
PDLIM7, PDLIM3, PDLIM4, STAT3, LIMK2, LMO7, PDLIM5, PDLIM2, PDLIM1
